# nuclear exosome (rnase complex)

Organism: Homo sapiens
Source: Harmonizome dataset GO Cellular Component Annotations 2015
Set type: cellular component

Complex of 3'-5' exoribonucleases found in the nucleus. (Gene Ontology, GO_0000176)

Genes (10):
DIS3, C1D, EXOSC3, MPHOSPH6, EXOSC9, DIS3L2, EXOSC2, DIS3L, EXOSC10, EXOSC1

Link: http://amigo.geneontology.org/amigo/term/GO:0000176
